Organism: Homo sapiens
Source: miEAA, NPInter mature

microRNAs (48):
hsa-miR-103a-2-5p, hsa-miR-1226-3p, hsa-miR-1252-5p, hsa-miR-1257, hsa-miR-1272, hsa-miR-130a-3p, hsa-miR-130b-3p, hsa-miR-15b-5p, hsa-miR-16-1-3p, hsa-miR-193b-3p, hsa-miR-195-3p, hsa-miR-301a-3p, hsa-miR-301b-3p, hsa-miR-302a-3p, hsa-miR-302b-3p, hsa-miR-302d-3p, hsa-miR-302e, hsa-miR-3145-3p, hsa-miR-3180-3p, hsa-miR-3666, hsa-miR-372-3p, hsa-miR-373-3p, hsa-miR-382-5p, hsa-miR-424-5p, hsa-miR-4260,
hsa-miR-4288, hsa-miR-4295, hsa-miR-454-3p, hsa-miR-494-3p, hsa-miR-495-3p, hsa-miR-497-3p, hsa-miR-503-3p, hsa-miR-520a-5p, hsa-miR-520b-3p, hsa-miR-520c-3p, hsa-miR-520d-5p, hsa-miR-520e-3p, hsa-miR-561-3p, hsa-miR-5688, hsa-miR-573, hsa-miR-613, hsa-miR-632, hsa-miR-650, hsa-miR-665, hsa-miR-7-2-3p, hsa-miR-744-3p, hsa-miR-765, hsa-miR-873-5p

microRNA set: SCAMP4
